Organism: Drosophila melanogaster
Source: FlyEnrichr library GO Biological Process GeneRIF Predicted zscore
Set type: genes predicted for the term from their co-expression with genes already linked to it

Genes (101):
- hbs (hibris)
- jing (jing)
- uif (uninflatable)
- Doc2 (Dorsocross2)
- Toll-7 (Toll-7)
- Lac (Lachesin)
- gukh (GUK-holder)
- hh (hedgehog)
- Fas3 (Fasciclin 3)
- Act5C (Actin 5C)
- PlexB (Plexin B)
- magu (magu)
- sn (singed)
- mew (multiple edematous wings)
- hid (head involution defective)
- nkd (naked cuticle)
- brk (brinker)
- pon (partner of numb)
- ara (araucan)
- Cad99C (Cadherin 99C)
- ft (fat)
- knk (knickkopf)
- grn (grain)
- noc (no ocelli)
- sdk (sidekick)
- Gli (Gliotactin)
- GILT1 (Gamma-interferon-inducible lysosomal thiol reductase 1)
- Sema2b (Semaphorin 2b)
- Egfr (Epidermal growth factor receptor)
- dpp (decapentaplegic)
- Ser (Serrate)
- rump (rumpelstiltskin)
- fng (fringe)
- mirr (mirror)
- exd (extradenticle)
- kkv (krotzkopf verkehrt)
- tkv (thickveins)
- Eph (Eph receptor tyrosine kinase)
- qsm (quasimodo)
- sas (stranded at second)
- bowl (brother of odd with entrails limited)
- ci (cubitus interruptus)
- esn (espinas)
- fz (frizzled)
- Cad96Ca (Cadherin 96Ca)
- numb (numb)
- Inx3 (Innexin 3)
- Doc1 (Dorsocross1)
- ds (dachsous)
- Eogt (EGF-domain O-GlcNAc transferase)
- rols (rolling pebbles)
- shf (shifted)
- ihog (interference hedgehog)
- Nrx-IV (Neurexin IV)
- vg (vestigial)
- drl (derailed)
- emc (extra macrochaetae)
- robo2 (roundabout 2)
- Delta (delta)
- en (engrailed)
- Dlish (Dachs ligand with SH3s)
- pk (prickle)
- grh (grainy head)
- salm (spalt major)
- mth (methuselah)
- wnd (wallenda)
- mav (maverick)
- Tollo (tollo)
- ec (echinus)
- Inx2 (Innexin 2)
- Psi (P-element somatic inhibitor)
- trn (tartan)
- fz2 (frizzled 2)
- sinu (sinuous)
- fw (furrowed)
- nub (nubbin)
- B-H1 (BarH1)
- Cirl (Calcium-independent receptor for alpha-latrotoxin)
- wg (wingless)
- vari (varicose)
- 18w (18 wheeler)
- dally (division abnormally delayed)
- Nrg (Neuroglian)
- bou (boudin)
- sano (serrano)
- ogre (optic ganglion reduced)
- TBPH (TAR DNA-binding protein-43 homolog)
- ed (echinoid)
- shg (shotgun)
- CtBP (C-terminal Binding Protein)
- heph (hephaestus)
- Wnt5 (Wnt oncogene analog 5)
- Lrt (Leucine-rich tendon-specific protein)
- gbb (glass bottom boat)
- crb (crumbs)
- N (Notch)
- eyg (eyegone)
- fj (four-jointed)
- CBP (sarcoplasmic calcium-binding protein)
- Dll (Distal-less)
- Dad (Daughters against dpp)

Set: glycolipid translocation (GO:0034203)
